Organism: Homo sapiens
Source: ChIP-Atlas target genes
Method: ChIP-seq peaks within 1 kb of the transcription start site, averaged over public experiments; at most 1,000 genes are listed

Genes ranked by mean peak score (1000):
RABL2B, ZNF335, RABL2A, TSN, MAPKAPK5, SRD5A1, DYNC1LI2, H3C15, H3C14, ICE1, NUP85, NVL, CACTIN, VDAC2, PSMD12, REXO1, POLR3F, DZANK1, OAZ3, MRPL9, RWDD1, IPO13, MRPS7, GGA3, NCLN,
NME6, CAPRIN1, HSPA9, B3GALT4, C19orf48P, UBE2I, ZC3H10, GOSR2, POLR2E, EFTUD2, DNAAF19, SUDS3, SLC35B1, LYRM4, FARS2, SUCLG1, DCTN1, H4C15, H4C14, VTI1B, ZNF576, IRGQ, UPF2, MRPS5, SNAPC5,
BLCAP, VEZF1, PSMG2, CEP76, EXOSC5, BCKDHA, DNAJB14, COX20, PSMD1, ACTR10, VARS1, CDC73, COX7A2L, RBBP5, VPS28, COMMD1, CCT4, SEC61B, ALG2, SCRIB, SART3, ISCU, STAM, TSNAX, PI4KB,
RABGGTB, HADHB, HADHA, SKP1, POLG2, AMDHD2, DVL2, SUMF2, PEX39, RRP36, USP1, EDC4, PES1, C18orf32, STAM2, POLR2J3, PDAP1, BUD31, MTRNR2L8, FARSB, KRABD2, EPN1, COXFA4, TLCD1, PTGES2,
ATP5F1E, ZRANB2, SYNRG, SELENOF, HS2ST1, TAF9, RAD17, AK6, EIF4ENIF1, H1-4, ATP5MG, H2BC5, FLOT1, H1-2, NUP205, NRAS, SUPV3L1, ZNF34, FAM174C, SECISBP2, RPL21, EIF2S3, H2BC21, H2AC21, H2AC20,
PAK1IP1, GCN1, C6orf52, PNO1, PDHX, APIP, TM9SF1, H4C11, CD68, AXDND1, IDI1, H4C3, CUL7, INPP5E, RIT1, GADD45GIP1, AKAP8, H2BC4, H2AC6, CHMP2A, DDX39B, MRPL24, MAZ, ANAPC7, KMT2A,
FAM131A, GOLGA5, JMJD8, DNAJC9, TMED1, DPH7, BACC1, RXYLT1, PRRT2, VPS9D1, MRTO4, EMC1, NECAB3, RPS27A, CLHC1, BAG6, H4C12, MRPL38, H2AC19, H2AC18, TTC8, RPS23, ATP6AP1L, PIN4, SEC31A,
RCOR3, YJU2, SMC2, DPH6, PCBP1, SRSF11, GPAA1, ZNF580, MMP24OS, MMP24-AS1-EDEM2, H3-3A, PCBD2, NDUFA10, SYCE2, SGSM3, H3C2, VCF1, MTNAP1, BICRA, TMEM132A, RPL35A, DRC9, C19orf53, H3C13, H2BC18,
GLRX2, DHRS11, ADK, ECI1, TIMM13, GET4, PYGO2, LOC101928120, NAT10, PIP4K2B, RAD23A, ATAT1, RBKS, BABAM2, ARFGAP2, H2BC11, H2AC11, ENAH, SLC25A10, TBK1, CDK12, SIRT7, RPN1, EXOSC6, PROSER1,
NHLRC3, MAPK8IP3, SNAP47, MAN2C1, NANOS1, ABTB1, TMPPE, GLB1, DENR, TMEM230, MAD1L1, DONSON, RPS12, PHF1, DAPK3, GGA2, NDST2, GTF2IRD2B, ANKLE2, SCAMP3, OTUD7B, BAZ2A, MEMO1, ZNF513, GTF3C4,
DDX31, SF3B3, COG4, AP3M1, DPY19L4, HSPA1B, MSH4, LRRC37A3, DENND4B, TBCK, EIF2D, AIMP1, PRKAG1, MRPL40, MORC3, HIRA, UFM1, DRAP1, C11orf68, CCDC138, RPL7, RDH10, BCAP29, ZNF341, RABGAP1,
KIF27, TAF10, TARS3, MYG1, DYRK1B, USP21, GRAMD2A, XPNPEP3, ST13, CMTR1, RHOT2, H4C1, H3C1, CISD3, MAML1, WDR90, POLR2C, CNPY2, CTNNB1, PAF1, DGKZ, PNMA1, HYI, ADNP, INTS15,
ATXN7L2, SPATC1L, CLK3, ZNF398, EGLN1, NDUFS3, NAXE, KBTBD4, C5orf24, TBC1D13, PPFIA4, ROGDI, PACS1, PPP3CB, GPS2, CCDC34, RNF166, CTU2, AGO3, ALKBH5, MORF4L1, TOM1, ADARB1, LAMP1, MOV10,
ATXN2, ZNF653, UCKL1, RPS29, LRR1, H2BC12, H2AC12, NFAT5, PABPN1, ZNF76, POMZP3, SURF6, HNRNPU, CXorf38, BRWD1, STRIP1, UPF3A, POLDIP3, NME3, KLF12, XRN1, POFUT4, PRRC2B, COMT, DESI2,
TRAP1, ZMIZ2, IMPDH2, H4C8, RUFY2, BRD10, H4C5, B4GALT7, PCDH9, HMCES, RAB4A, PRKRIP1, SELENOH, ZNF862, RUVBL1, EEFSEC, ZNF383, NOXA1, SIRAL2, IBA57, KMT5B, MEPCE, ZNF865, TTC33, C17orf75,
SLC39A13, TRIM65, TSPAN10, NPLOC4, PRSS27, TXLNA, CELF1, NOLC1, H4C2, FBXO4, HMGN2, SMYD2, RICTOR, NOTCH2NLA, PPP1CC, MLX, BAG2, MTHFS, GPX1, FDX2, RCE1, PAXBP1, FNBP1, ST3GAL3, POGZ,
GORAB, BNIP3, PCBP4, CHAF1B, SLC25A42, PURA, SH3BGRL3, NDUFS7, STMP1, KAT6A, VARS2, AKT3, HIPK1, SMG5, FBXL3, ASXL1, SETD6, ZFAND6, LMBR1, H3C4, H2BC7, H2AC7, PCBP2, CUL9, TRMU,
MKRN2, ATPAF1, FLOT2, RASA4B, SRRT, SSX2IP, SAMD1, CTNNAL1, RRM2, DNAJC21, VPS4A, MTF2, TMEM150A, NOTCH2NLB, UFSP1, SACK1E, ACBD6, NPM3, COX18, LLGL2, NCBP3, HMGN1, DIDO1, HNRNPF, CPSF1,
NUB1, KDM3B, SRCAP, LUC7L2, LOC730183, TMEM267, HDAC10, CHD1L, TP53BP2, TIGD3, NUDT16L1, NOTCH2NLC, CRTC2, DSTYK, C8orf82, SPCS1, GLT8D1, C7orf25, CCDC88A, ANKRD54, ABL2, PDCD6, JMJD4, ARF3, NAPRT,
MAP3K12, ZBTB45, CSRNP2, TMEM179B, DDX59, MTRNR2L2, AGK, SCO2, NUDT4B, NCOA7, SRSF4, RFX1, NDUFB2, GOLGA1, KMT2C, SLX9, WDR37, GTPBP3, ANO8, CD320, KANSL1, TAOK2, PYCR2, GBA1, RNF225,
DERA, NBPF1, NXF1, THEM4, GDI1, UBA2, TRAPPC8, SOD2, ACBD3, COX19, GTF2H2C_2, DECR2, DDAH2, MTRF1L, TM2D3, OSGEP, CIRBP, APEX1, PDCD2, BOLA3, SCAP, PARP1, SLC71A1, ACADM, GFER,
ERCC6L2, H4C16, GPN2, RABIF, LRRC40, STIMATE-MUSTN1, STIMATE, RSAD1, MARCHF7, PRKAB2, STK36, RNF25, PANK3, CNOT12, DIAPH1, BMI1, TCF3, ARHGEF11, SLC24A1, SKIDA1, INTS14, BRAF, ACADVL, PDE4DIP, MARCHF6,
GAA, FAM20B, MCOLN1, CCZ1B, MTARC1, DEDD, WIZ, LBR, VANGL2, WDR27, IREB2, DNAJB12, CDH24, C6orf120, ZCWPW1, PRRC2A, VWA7, PMF1-BGLAP, PMF1, ANKFY1, SEC61A2, METTL25B, ISG20L2, FAM199X, CALM1,
PHIP, NUTF2, CENPT, TRIP13, TIGD1, EIF4E2, BRD9, B3GAT3, FAM228B, BHLHE40, THOC5, LRP6, H2BC17, H2AC17, ARHGAP35, SMIM19, SLC20A2, NSFL1C, RNF187, ARSG, CDK11A, TFAP4, COG2, NUCKS1, JAK1,
GPR180, ZNF581, FOXJ3, PXK, POM121C, FPGS, CHD8, KLHL11, THAP3, PATJ, TOMM20, PRDX1, SMIM13, SDCCAG8, EHMT1, CEP170, LATS1, GMPPB, GATAD2B, EPHX1, URB2, TAF5L, FAM219B, ARHGAP11A-SCG5, ARHGAP11A,
EDEM1, URGCP, SCFD1, NCAM2, CCSAP, TPTEP2-CSNK1E, RPS10-NUDT3, RPS10, SCAI, RRP8, ILK, DCAF10, CCDC97, RIPK1, RAD54L2, SMN2, SMN1, SLC44A1, UNC119, SRRM3, SP2, WDR48, SCN11A, NUDT4, MAP3K2,
AKT2, UBE2J2, INKA2, DDX20, NUF2, B3GALNT2, ZER1, CACFD1, ARHGEF1, SLC26A11, SGSH, NELFB, METTL9, ITGB3BP, EFCAB7, ENOSF1, PTCD1, CPSF4, ZNF35, ZFYVE9, LAMTOR3, SETD5, KANSL3, EIF4H, UBE2Z,
TSEN15, SLC12A6, ZBTB2, PRR7, FAM76A, DNAJC25-GNG10, DNAJC25, TYSND1, SSRP1, POLD1, PCNX2, PEX7, NT5C, HAX1, EYA4, PAIP1, MATR3, DENND2B, STAU1, TMEM68, TGS1, SEC11C, YJU2B, BTBD10, AP3S2,
ZNF326, RBM4, FBXW2, EIF4A1, NOL7, VCP, URGCP-MRPS24, RNF220, CZIB, CUL1, TRAF4, SF3B6, H2BC13, H2AC13, PSMG4, H2BC26, H2AC25, WDR47, STC2, IMPA1, YBEY, MCM3AP, ORAI3, OPN3, NOTCH2,
CHML, RILP, ZNF251, TRIM52, RAVER2, ECHS1, CHUK, MCL1, SFXN4, KAT8, PPP1CA, MIER1, EZH2, DCP1A, ANKRD40, ZNF446, GTF2H2, TMEM222, JPT2, GSTO2, SPATA1, SELENOO, REV3L, GNG5, COX5A,
ING5, E2F3, POLG, CEMP1, ATAD3A, STX18, PRKAA1, CYBA, CEP350, CDC5L, TUSC2, TONSL, NUMBL, ZSWIM8, SQSTM1, AKAP1, ADSS2, ERLIN1, TRIM3, NSMCE4A, LIX1L, CLN5, ZMYM4, RPAP3, PUS7,
CDC42BPA, ZZZ3, TOB2, FOXP1, NR1D2, NKIRAS1, GANAB, PIP5KL1, SBF2, ZNF148, TRMT2A, RPS19, RC3H2, RANBP1, HSD17B8, NPRL3, CNP, AURKAIP1, PLPP5, EXOC2, PHACTR2, CABYR, DRC8, YARS1, SP3,
S100PBP, GTF2H2C, FRA10AC1, FARP2, CRELD1, CD63, KIF21A, ZBTB4, TMEM43, SP1, PAM16, MDM4, CHCHD4, ZNF511, TUBGCP2, RABGGTA, ATXN7, YBX1, MLXIP, AMZ2, SLAIN1, IPO9, MRTFB, NFKBIA, ZFX,
WDR24, SDE2, OVCA2, HAGHL, ADIPOR1, TXN2, SEC13, MRPL12, TSC1, TRABD, SMARCB1, GFI1B, STYX, LIN9, BICD2, AMACR, RPL6, PTPN11, DTWD2, BACH1, ACTR8, ZNF652, THAP9, SATB1, RNF139,
ZNF445, UBP1, TATDN3, NSL1, MKRN1, ANKRD36, GGA1, VPS36, PTPN4, MSI2, PUF60, PPP4R2, AHRR, MADD, GCLC, ZDHHC23, RBM26, HPRT1, SNAP29, PI4KA, PAFAH1B1, DPY19L3, CCAR2, SH3GLB1, ATRIP,
ARID3B, SMARCD2, CCDC24, NEXN, XYLB, STX6, PEX3, ADAT2, SLC25A22, KRAS, PRKAG2, TPK1, SLC35A3, SLC25A17, REPIN1, NCKIPSD, ROM1, RCCD1, LMAN2, EML3, DSG2, EPM2A, BPTF, EPB41, ATP6V0C,
NOM1, NAA60, ZNF48, LSS, LRRC61, ACTR3C, FAM53C, CDC25C, ZBTB20, KANSL1L, DISC1, IFT38, TNRC18, SMARCD1, LMNB1, HSPG2, LRRFIP2, DEGS1, TOR1AIP1, MOB4, MAPK1IP1L, DHRS13, DCXR, TRIM37, MAP2K7,
FBXW9, QRICH1, UNC119B, MRPL58, GXYLT1, ADCK2, ZNF740, ZNF384, PSEN2, CSAD, ATXN2L, RGL2, HMGB1, DRG2, ICMT, ZNF668, ZNF646, MDP1, PRMT2IP, TTYH2, SIMC1, NEURL2, CTSA, ARL8B, GALE,
CYB561D1, AGL, ZNF70, ZKSCAN2, MAP2K2, ABCB10, ZNF786, PDF, CELSR3, C6orf47, SPIN1, RWDD3, MLST8, CIZ1, ANXA7, TRDMT1, GTF2A2, ARHGAP29, RRP1, INPP5K, HOXA4, CS, CLCN7, PRKRA, PJVK,
H3C10, MTG1, MED23, THRB, TDRD7, MCUR1, TSR3, TM7SF3, TBXAS1, SDHA, MRPL44, HIPK2, GNPTG, CCDC127, RNF38, COPS7B, CANX, RPL37, SPOUT1, GLI4, BUD13, AP1S2, ZNHIT2, ZNF783, TARBP1

Factor: CPSF3 (cleavage and polyadenylation specific factor 3)
